GO term: actin cytoskeleton
Species: Caenorhabditis elegans
Database: Gene Ontology annotations
Description: The part of the cytoskeleton (the internal framework of a cell) composed of actin and associated proteins. Includes actin cytoskeleton-associated complexes.
Identifier: GO:0015629
Parent terms: is a cytoskeleton
Child terms with annotated genes: striated muscle thin filament (18); dynactin complex (11); actin filament (16); Arp2/3 protein complex (8); F-actin capping protein complex (2); myosin complex (29); cortical actin cytoskeleton (24); actin filament bundle (8); actomyosin (7); actin-based cell projection (16)
Aspect: cellular component
Evidence codes: HDA high-throughput direct assay; IBA biological aspect of ancestor; IDA direct assay; IEA electronic annotation; ISS sequence or structural similarity

Genes annotated directly (7):
- zyx-1 (Zyxin): located in, ISS PMID:12435362
- spe-15 (Myosin VI cargo binding domain-containing protein;Myosin motor domain-containing protein): is active in, IBA | located in, IEA
- F53E2.2 (Actin-depolymerizing factor 1): is active in, IBA | located in, IEA
- hum-8 (Myosin motor domain-containing protein): is active in, IBA | located in, IEA
- gsnl-1 (Gelsolin-like protein 1): is active in, IBA | located in, HDA (part of body wall muscle cell) PMID:21611156
- mlc-5 (Myosin-2 essential light chain): located in, IDA PMID:19675126; IEA
- fhod-1 (FH1/FH2 domain-containing protein 3;FH1/FH2 domain-containing protein 3-like;Formin HOmology Domain): is active in, IDA PMID:24778933

Genes annotated directly: is active in, IBA (32):
act-1, act-2, act-3, act-4, act-5, clik-1, clik-2, cpn-1, cpn-2, cpn-3, cpn-4, F10G8.8, fli-1, hum-1, hum-10, hum-2, hum-4, hum-5, hum-6, ifas-1, ifas-2, ifas-3, ipla-2, ipla-3, M04F3.5,
pat-6, rga-6, tag-273, ttc-17, unc-115, unc-87, viln-1

Genes annotated directly: located in, IEA (10):
- arx-4 (putative actin-related protein 2/3 complex subunit 2)
- W02H5.2 (SOCS box domain-containing protein)
- C46H11.3 (putative actin-related protein 2/3 complex subunit 5)
- arx-3 (Actin-related protein 2/3 complex subunit)
- nmy-1 (Myosin-11)
- arx-6 (putative actin-related protein 2/3 complex subunit 4)
- arx-7 (Actin-related protein 2/3 complex subunit 5)
- cap-2 (F-actin-capping protein subunit beta)
- deb-1 (Vinculin)
- cap-1 (F-actin-capping protein subunit alpha)

Further genes annotated to more specific terms (86):
- nab-1 (Neurabin-1)
- dnc-3 (DyNactin Complex component)
- arx-5 (putative actin-related protein 2/3 complex subunit 3)
- pxl-1 (Paxillin homolog 1)
- erm-1 (Moesin/ezrin/radixin homolog 1)
- mlc-3 (EF-hand domain-containing protein;Myosin, essential light chain)
- myo-1 (Myosin-1)
- unc-27 (Troponin I 2)
- F15G9.1 (Suppressor protein SRP40)
- F42C5.9 (PH domain-containing protein)
- myo-3 (Myosin-3)
- ZK1321.4 (PDZ domain-containing protein)
- cal-7 (EF-hand domain-containing protein)
- tnt-2 (Troponin T)
- mlc-4 (Myosin regulatory light chain)
- ani-3 (Anillin-like protein 3)
- unc-15 (Paramyosin)
- ani-1 (Anillin-like protein 1)
- F54F2.7 (uncharacterized protein)
- mlc-6 (EF-hand domain-containing protein)
- wsp-1 (CRIB domain-containing protein)
- tmd-2 (Tropomodulin)
- mlc-1 (Myosin regulatory light chain 1)
- dnc-1 (Dynactin subunit 1;Dynein associated protein domain-containing protein)
- lev-11 (Levamisole resistant protein 11;Tropomyosin;Tropomyosin isoforms a/b/d/f;Tropomyosin isoforms c/e)
- hcp-2 (HoloCentric chromosome binding Protein)
- twf-2 (Twinfilin)
- tni-4 (Troponin I 4)
- prmn-1 (PRoMiNin (5-transmembrane domain glycoprotein) homolog)
- dbn-1 (DreBriN 1/DreBriN-like (where Drebrin is from Developmentally REgulated BRaIN protein) family homolog)
- sma-1 (Spectrin beta chain)
- feh-1 (Amyloid beta A4 precursor protein-binding family B member 2-like;Protein Fe65 homolog)
- Y50D7A.10 (ADF-H domain-containing protein)
- unc-94 (Tropomodulin)
- alp-1 (LIM zinc-binding domain-containing protein;PDZ and LIM domain protein Zasp)
- dnc-4 (Dynactin subunit 4)
- unc-78 (Actin-interacting protein 1)
- tnt-3 (TropoNin T;Troponin T)
- unc-54 (Myosin-4)
- tni-3 (Troponin I 3)
- C18C4.7 (GRIP domain-containing protein;Golgin-84)
- myo-2 (Myosin-2)
- nmy-2 (Myosin-11)
- arl-13 (ADP-ribosylation factor-like protein 13B)
- hipr-1 (Huntington interacting protein related 1)
- tni-1 (Troponin I 1)
- arx-2 (Actin-related protein 2)
- arp-11 (Actin-related protein 10)
- mlc-7 (EF-hand domain-containing protein)
- dnc-2 (putative dynactin subunit 2)
- exc-6 (Excretory canal abnormal protein 6)
- lim-8 (PDZ domain-containing protein)
- dnc-6 (Dynactin subunit 6)
- gcy-18 (Receptor-type guanylate cyclase gcy-18)
- spc-2 (SPeCtrin)
- cyk-1 (WAPL domain-containing protein)
- tag-138 (ENTH domain-containing protein)
- unc-70 (Spectrin beta chain)
- ani-2 (Anillin-like protein 2)
- nfm-1 (FERM domain-containing protein)
- arp-1 (Actin)
- mig-10 (Abnormal cell migration protein 10)
- mlc-2 (Myosin regulatory light chain 2)
- abi-1 (SH3 domain-containing protein)
- mup-2 (Troponin T)
- hum-7 (Unconventional myosin-IXa-like)
- ifb-2 (Intermediate filament protein ifb-2)
- myo-6 (Myosin motor domain-containing protein;Myosin_tail_1 domain-containing protein)
- inft-2 (FH2 domain-containing protein)
- rtkn-1 (PH domain-containing protein)
- nrfl-1 (Na(+)/H(+) exchange regulatory cofactor-like protein nrfl-1)
- rin-1 (Protein kinase domain-containing protein;Protein sprint;Rab-GAP TBC domain-containing protein;SH2 domain-containing protein;TLDc domain-containing protein;VPS9 domain-containing protein)
- spc-1 (Spectrin alpha chain)
- gcy-8 (Receptor-type guanylate cyclase gcy-8)
- myo-5 (MYOsin heavy chain structural genes)
- lgl-1 (Lethal giant larvae homologue 2 domain-containing protein)
- nmy-3 (Myosin motor domain-containing protein)
- pod-1 (Coronin-7)
- tnt-4 (Troponin T, skeletal muscle)
- arx-1 (Actin-related protein 3)
- pkc-3 (Protein kinase C-like 3)
- cor-1 (Coronin-like protein cor-1)
- vab-8 (Kinesin-like protein vab-8)
- aipl-1 (Anaphase-promoting complex subunit 4-like WD40 domain-containing protein)
- dnc-5 (Dynactin subunit 5)
- atn-1 (Alpha-actinin, sarcomeric)
